Ichthyosis lamellar 2
Homo sapiens, Enrichr library Rare Diseases AutoRIF Gene Lists

Set type: genes associated with a disease
Resource: https://amp.pharm.mssm.edu/geneshot/

Genes (99):
ABCA1, ABCA12, ABCA3, ABCA4, ABHD5, ALDH3A2, ALOX12, ALOX12B, ALOXE3, ARC, ATG12, ATG7, BAX, CA2, CAST, CBS, CCL20, CD1A, CD4, CDSN, CST6, CXCL1, CYP1B1, CYP26A1, CYP4F2,
CYP4F22, CYP4F8, CYP4V2, DEFB4A, DGAT2, DSC1, DSG1, ELOVL3, FLG, GAL, GJB2, GPI, HEBP1, HP, HSPB1, ICOS, IGF1, IGFBP3, IL17C, IL17F, IL36G, IL37, IL4R, IL5, ITCH,
KLK5, KLK7, KRT1, KRT10, KRT14, KRT2, KRT4, KYNU, LARS1, LORICRIN, LOX, MAP1LC3A, MBD3, MOS, MYOC, NFE2L2, NIPAL4, NTF4, NTS, OASL, PAPPA, PI3, PIGG, PLIN2, PNPLA1,
PNPLA2, POLE, PPHLN1, PSD, PTGS2, PTH, SBDS, SLC27A4, SLPI, SNAP29, SP1, SPINK5, SQSTM1, SRI, SRM, STOM, STS, TG, TGM1, TJP1, TNF, VNN3P, VPS33B, WDR36
